Chanarin-Dorfman syndrome
Drosophila melanogaster, Alliance of Genome Resources disease annotations

A lipid storage disease that is characterized by accumulation of triglycerides in the cytoplasm of leukocytes, muscle, liver, fibroblasts, and other tissues.

Identifier: DOID:0050729
Synonyms: ABHD5-RELATED CONDITION; CDS; Chanarin-Dorfman disease; DCS; ichthyosiform erythroderma with leukocyte vacuolation; ichthyotic neutral lipid storage disease
Parent terms: is a autosomal recessive congenital ichthyosis; is a muscular disease; is a lipid storage disease
Evidence codes: IEA electronic annotation

Associated genes (3):
- bmm (brummer): implicated via orthology, IEA based on atgl-1 (Cel)
- dob (doppelganger von brummer): implicated via orthology, IEA based on atgl-1 (Cel)
- puml (pummelig): implicated via orthology, IEA based on ABHD5 (Hsa), Abhd5 (Mmu), ICT1 (Sce), abhd-5.2 (Cel), lid-1
